# Reticulocytopenia (HP:0001896)

Organism: Homo sapiens
Source: Enrichr library Human Phenotype Ontology
Set type: genes associated with a phenotype
Resource: http://www.human-phenotype-ontology.org/

Genes (9):
FANCE RPS17 RPL15 RPS24 FANCA RPS19 FANCC FANCD2 TCN2
